# CD8+ T cell:Undefined

Organism: Homo sapiens
Source: Enrichr library CellMarker Augmented 2021
Set type: marker genes of a cell type
Resource: http://biocc.hrbmu.edu.cn/CellMarker/

Genes (10):
IL2RA, CD3E, CD28, CD2, CD3D, CD3G, CD8A, CD7, CD27, CD5
